# noradrenaline and adrenaline degradation

Organism: Homo sapiens
Source: Biocyc, Enrichment Map gene sets

Genes (10):
MAOA ADH1B TOMT ADH6 ALDH2 COMT MAOB ADH4 ALDH3A2 PNMT

Identifier: PWY-6342
